Curated Gene Ontology annotations of one organism
Evidence codes: ISS sequence or structural similarity

mitochondrial inner membrane (cellular component, GO:0005743)
- MT-CYB (Cytochrome b): located in, ISS

Organism: Akodon paranaensis
